microRNA set: sensory perception
Species: Mus musculus
Database: miEAA, miRPathDB GO Biological process mature

microRNAs (9):
- mmu-miR-1191b-3p
- mmu-miR-1224-5p
- mmu-miR-130a-3p
- mmu-miR-130b-3p
- mmu-miR-1949
- mmu-miR-301a-3p
- mmu-miR-3079-5p
- mmu-miR-34b-3p
- mmu-miR-7650-3p
